GO term: mitochondrial tRNA threonylcarbamoyladenosine modification
Species: Schizosaccharomyces pombe
Database: Gene Ontology annotations
Description: The attachment of a carbonyl group and a threonine to the amino group of the adenine residue immediately 3' of the anticodon, in mitochondrial tRNAs that decode ANN codons (where N is any base).
Identifier: GO:0072670
Synonyms: mitochondrial tRNA t6A modification
Parent terms: is a tRNA threonylcarbamoyladenosine modification; is a mitochondrial tRNA modification
Aspect: biological process
Evidence codes: IBA biological aspect of ancestor; TAS traceable author statement

Genes annotated directly (2):
- pgp1 (metallopeptidase Pgp1): involved in, IBA
- sua5 (SUA5/yciO/yrdC family protein Sua5): involved in, TAS PMID:25038083
